Organism: Homo sapiens
Source: Gene Ontology annotations
Aspect: molecular function
Evidence codes: IBA biological aspect of ancestor

Genes annotated directly (1):
- PTGIR: enables, IBA

GO term: prostacyclin receptor activity
Combining with prostacyclin (PGI(2)) to initiate a change in cell activity.
Identifier: GO:0016501
Synonyms: PGI(2) receptor activity; prostaglandin I receptor activity
Parent terms: is a prostaglandin receptor activity
